# acid secretion

Organism: Macaca mulatta
Source: Gene Ontology annotations
Aspect: biological process
Evidence codes: IEA electronic annotation

The controlled release of acid by a cell or a tissue.

Genes annotated directly (1):
- SLC22A16 (solute carrier family 22 member 16): involved in, IEA

Further genes annotated to more specific terms (9):
ABCB4, BEST1, CHRM5, HRH2, KCNQ1, NHERF1, SLC26A7, SLC51A, SLC51B

Identifier: GO:0046717
Parent terms: is a secretion
Child terms with annotated genes: gastric acid secretion (4); gamma-aminobutyric acid secretion (1); bile acid secretion (4)
